endosome to plasma membrane transport vesicle (GO:0070381)
Homo sapiens, miEAA, GO Annotations indirect mature

microRNAs (32):
- hsa-miR-1-3p
- hsa-miR-1184
- hsa-miR-1205
- hsa-miR-124-3p
- hsa-miR-155-5p
- hsa-miR-17-3p
- hsa-miR-186-5p
- hsa-miR-195-3p
- hsa-miR-205-5p
- hsa-miR-2053
- hsa-miR-21-5p
- hsa-miR-30a-5p
- hsa-miR-30b-5p
- hsa-miR-30c-5p
- hsa-miR-30d-5p
- hsa-miR-30e-5p
- hsa-miR-3121-3p
- hsa-miR-3158-5p
- hsa-miR-3163
- hsa-miR-324-5p
- hsa-miR-335-5p
- hsa-miR-375-3p
- hsa-miR-382-5p
- hsa-miR-4668-5p
- hsa-miR-4699-5p
- hsa-miR-4760-3p
- hsa-miR-488-3p
- hsa-miR-5007-3p
- hsa-miR-510-3p
- hsa-miR-548an
- hsa-miR-889-3p
- hsa-miR-98-5p
